autosomal recessive nonsyndromic deafness 6
Homo sapiens, Rat Genome Database disease ontology annotations

An autosomal recessive nonsyndromic deafness that is characterized by prelingual onset with severe to profound, stable hearing loss and has material basis in mutation in the TMIE gene on chromosome 3p21.

Identifier: DOID:0110512
Synonyms: autosomal recessive deafness 6; AUTOSOMAL RECESSIVE NONSYNDROMIC HEARING LOSS 6; DFNB6; neurosensory nonsyndromic recessive deafness 6; NSRD6; TMIE-RELATED CONDITION
Parent terms: is a autosomal recessive nonsyndromic deafness
Evidence codes: EXP inferred from experiment; IAGP association of genotype and phenotype

Genes annotated directly (1):
- TMIE (transmembrane inner ear): EXP from CTD; IAGP from ClinVar; IAGP from OMIM; 5 more
